# microcephaly with or without chorioretinopathy, lymphedema, or mental retardation

Organism: Mus musculus
Source: Alliance of Genome Resources disease annotations
Evidence codes: IEA electronic annotation

A syndrome characterized by variable expression of microcephaly, ocular disorders including chorioretinopathy, congenital lymphedema of the lower limbs, and mild to moderate intellectual disability.

Associated genes (1):
- Kif11 (kinesin family member 11): implicated via orthology, IEA based on KIF11 (Hsa), Klp61F (Dme)

Identifier: DOID:0060349
Synonyms: CDMMR syndrome; chorioretinal dysplasia-microcephaly-mental retardation syndrome; KIF11-RELATED CONDITION; KIF11-RELATED DISORDERS; lymphedema and retinal folds with ficrocephaly and microphthalmos; lymphedema and retinal folds with microcephaly and microphthalmos
Parent terms: is a autosomal dominant disease; is a intellectual disability; is a microcephaly; is a syndrome; is a lymphedema; is a Facies; is a Retinal Dysplasia
